Organism: Homo sapiens
Source: Harmonizome dataset GO Biological Process Annotations 2025
Set type: biological process
Association: gene-biological process associations from curated gene annotations
Measurement: association by literature curation

Genes (14):
- ANKFY1 (ankyrin repeat and FYVE domain containing 1)
- VPS11 (VPS11 core subunit of CORVET and HOPS complexes)
- RAB14 (RAB14, member RAS oncogene family)
- VPS4A (vacuolar protein sorting 4 homolog A)
- VPS39 (VPS39 subunit of HOPS complex)
- VPS8 (VPS8 subunit of CORVET complex)
- VPS41 (VPS41 subunit of HOPS complex)
- VPS16 (VPS16 core subunit of CORVET and HOPS complexes)
- RUFY1 (RUN and FYVE domain containing 1)
- VPS18 (VPS18 core subunit of CORVET and HOPS complexes)
- RAB4B (RAB4B, member RAS oncogene family)
- VPS33A (VPS33A core subunit of CORVET and HOPS complexes)
- SAMD9 (sterile alpha motif domain containing 9)
- TGFBRAP1 (transforming growth factor beta receptor associated protein 1)

Gene set: endosomal vesicle fusion
The homotypic fusion of endocytic vesicles to form or add to an early endosome. (Gene Ontology, GO_0034058)
Link: http://amigo.geneontology.org/amigo/term/GO:0034058
